negative regulation of nephron tubule epithelial cell differentiation
Homo sapiens, Gene Ontology annotations

Any process that decreases the frequency, rate or extent of nephron tubule epithelial cell differentiation.

Identifier: GO:0072183
Parent terms: is a regulation of nephron tubule epithelial cell differentiation; is a negative regulation of kidney development; is a negative regulation of epithelial cell differentiation involved in kidney development
Regulates: negatively regulates nephron tubule epithelial cell differentiation
Child terms with annotated genes: negative regulation of metanephric nephron tubule epithelial cell differentiation (1)
Aspect: biological process
Evidence codes: IEA electronic annotation; ISS sequence or structural similarity

Genes annotated directly (1):
- OSR1 (odd-skipped related transcription factor 1): involved in, ISS; IEA

Further genes annotated to more specific terms (1):
- STAT1 (signal transducer and activator of transcription 1)
